Organism: Homo sapiens
Source: Enrichr library lncHUB lncRNA Co-Expression
Set type: genes whose expression correlates most with the named gene across public RNA-seq samples
Resource: https://amp.pharm.mssm.edu/lnchub/

Genes (100):
PKNOX2 CLCN7 POMT2 VPS33B PCDHGA4 C12orf76 C3orf18 SLC45A2 CTNS PRMT2 P2RX7 FNTB FBXO7 SHISA4 IGSF11 ETV5 IP6K1 PPT2-EGFL8 DNAJC18 SMIM29 UCK1 TMEM229B EXTL1 CA14 TTYH2
MYEF2 PCDHGB7 PCDHGA6 HSD11B1L EFR3B VEGFB C10orf90 MITF ZNF843 PCDHGB6 LZTS1 PCDHGA10 NRG3 CHCHD6 BBS5 CHST10 PCDHGB3 PCDHGB5 EDNRB PCDHGA2 PCDHGA12 UBL3 CORO2B METRN SLC35B2
GNG7 NICN1 ATP6V0A1 PCDHGA5 PCDHGB4 RENBP PCDHGA9 PCDHGA7 PARVB LURAP1 STK32A PMEL SNCA CD63 DEF8 TTLL1 S100B GPR143 PCDHGA1 DEAF1 PCDHGB2 PCDHGA8 HABP4 RRAGD PFKM
PHLPP1 DIPK1C ARNT2 FYN VPS18 PHACTR1 PCDHGB1 AP1S2 AGPAT1 ATP6V1F FAM229B PCDHGC4 PCDHGA3 SLC24A5 PCBP4 PPT2 TUBB2B CRTAP PCDHGC5 MAMLD1 PCDHGA11 VAT1 UBE2D4 RTL8C SOX10

Set: DST-AS1
